Disease: Serrated Polyposis
Species: Rattus norvegicus
Database: Rat Genome Database disease ontology annotations
Identifier: DOID:9008330
Synonyms: Colon Serrated Polyposis; Serrated polyp of colon
Parent terms: is a Cronkhite-Canada syndrome
Evidence codes: ISO sequence orthology

Genes annotated directly (2):
- Ank3 (ankyrin 3): ISO PMID:35447336
- Rnf43 (ring finger protein 43): ISO from ClinVar PMID:22552244
